Organism: Candidozyma auris
Source: Gene Ontology annotations
Aspect: biological process
Evidence codes: IEA electronic annotation

Genes annotated directly (1):
- B9J08_000417: acts upstream of or within, IEA

GO term: regulation of endocytosis
Any process that modulates the frequency, rate or extent of endocytosis.
Identifier: GO:0030100
Parent terms: is a regulation of transport; is a regulation of cellular component organization
Regulates: regulates endocytosis
